GO term: metallocarboxypeptidase activity
Species: Arabidopsis thaliana
Database: Gene Ontology annotations
Description: Catalysis of the hydrolysis of a single C-terminal amino acid residue from a polypeptide chain by a mechanism in which water acts as a nucleophile, one or two metal ions hold the water molecule in place, and charged amino acid side chains are ligands for the metal ions.
Identifier: GO:0004181
Parent terms: is a carboxypeptidase activity; is a metalloexopeptidase activity
Aspect: molecular function
Evidence codes: IBA biological aspect of ancestor; IDA direct assay; IEA electronic annotation; IMP mutant phenotype

Genes annotated directly (3):
- SOL1: enables, IDA PMID:24118638; IEA; IBA
- AMP1 (Peptidase M28 family protein): enables, IMP PMID:21434423; IEA
- AT5G19740 (Peptidase M28 family protein): enables, IEA
